# S100A11

Organism: Homo sapiens
Source: miEAA, miRTarBase mature

microRNAs (24):
hsa-miR-4736 hsa-miR-548t-5p hsa-miR-648 hsa-miR-6516-3p hsa-miR-3665 hsa-miR-7854-3p hsa-miR-1207-5p hsa-miR-548az-5p hsa-miR-218-5p hsa-miR-155-5p hsa-miR-7150 hsa-miR-4307 hsa-miR-1-3p hsa-miR-142-3p hsa-miR-4763-3p hsa-miR-6076 hsa-miR-3934-3p hsa-miR-6134 hsa-miR-6797-3p hsa-miR-3609 hsa-miR-556-3p hsa-miR-548ah-5p hsa-miR-876-3p hsa-miR-122b-5p
